Gene set: negative regulation of transmembrane receptor protein serine/threonine kinase signaling pathway (GO:0090101)
Species: Caenorhabditis elegans
Database: WormEnrichr library Coexpression Predicted GO Biological Process 2018
Set type: genes predicted for the term from their co-expression with genes already linked to it

Genes (200):
mec-1, acr-5, unc-7, unc-104, cha-1, camt-1, pde-6, egl-8, npr-16, unc-43, zag-1, frm-3, unc-70, dlk-1, unc-31, nhr-6, dop-6, egl-19, ptl-1, egl-10, gpcp-1, mec-18, cdk-14, ace-2, aex-3,
trk-1, rga-6, kcc-2, ser-3, lgc-57, madd-4, plc-1, atgp-1, cmk-1, egl-2, cfi-1, dkf-2, ceh-14, unc-25, K11H12.9, dyn-1, dop-5, ubc-21, hif-1, ncx-4, lin-59, sol-1, tbc-8, B0198.3, tbc-16,
cpna-4, unc-49, madd-2, glc-3, ceh-24, F10E7.9, exc-7, pck-1, gar-2, gbb-1, slo-2, egl-21, daf-3, lim-4, F21D12.3, M03C11.1, unc-53, jnk-1, ckr-2, nlg-1, nlp-14, cal-4, eat-4, mec-4, npr-28,
unc-36, tax-6, ckk-1, gbb-2, tyra-3, unc-18, rbf-1, ptp-3, unc-14, nca-2, daf-37, gpa-3, gpb-1, qui-1, lron-14, pde-1, mca-3, lgc-58, che-12, F54C9.7, sma-9, syd-1, rimb-1, grk-2, twk-39,
hda-4, flp-1, dop-1, flp-9, unc-79, ccb-1, cpna-5, trp-2, syg-1, glr-1, pde-3, unc-16, rab-3, dgk-1, mgl-2, gap-1, aat-5, mef-2, unc-41, kin-2, cccp-1, klu-2, unc-103, unc-73, lin-14,
cdka-1, lgc-46, tmc-1, dop-3, unc-77, kcnl-2, trp-1, bug-1, gcy-15, snt-4, hlh-30, amt-3, unc-64, cab-1, marc-5, npr-18, tpa-1, gpa-7, nkb-1, unc-9, ida-1, zfh-2, K09E9.4, mapk-15, cwp-5,
sta-1, zoo-1, scd-2, dop-2, acy-2, lin-2, tag-180, daf-5, sad-1, sbt-1, pdfr-1, lgc-50, lgc-39, unc-51, kin-1, lgc-56, npr-27, plx-2, C24A8.6, jph-1, rpm-1, unc-44, tom-1, unc-13, unc-10,
cho-1, gnrr-4, tbc-18, nep-2, gar-1, egl-3, snt-3, lad-2, clip-1, slo-1, jac-1, pag-3, unc-58, unc-2, unc-80, apa-2, ubc-17, glr-3, mgl-3, olrn-1, npr-3, abts-3, twk-17, pde-4, tub-2
